Organism: Mus musculus
Source: CellMarker 2.0
Tissue: Thymus
Condition: normal

Marker genes (11):
- Cd40lg (CD40 ligand): experiment (PMID 33242395)
- Gata3 (GATA binding protein 3): experiment (PMID 33242395)
- Gpr183 (G protein-coupled receptor 183): experiment (PMID 33242395)
- Id2 (inhibitor of DNA binding 2): experiment (PMID 33242395)
- Il6ra (interleukin 6 receptor, alpha): experiment (PMID 33242395)
- Itm2a (integral membrane protein 2A): experiment (PMID 33242395)
- Slfn5 (schlafen 5): experiment (PMID 33242395)
- Tgfbr3 (transforming growth factor, beta receptor III): experiment (PMID 33242395)
- Tnfrsf4 (tumor necrosis factor receptor superfamily, member 4): experiment (PMID 33242395)
- Vipr1 (vasoactive intestinal peptide receptor 1): experiment (PMID 33242395)
- Zbtb7b (zinc finger and BTB domain containing 7B): experiment (PMID 33242395)

Cell type: CD4+ T cell, Thymus
Cell Ontology: CL:0000624
Papers: An Integrated Epigenomic and Transcriptomic Map of Mouse and Human αβ T Cell Development. Immunity 2020 (PMID 33242395)
